Gene set: PMC4266008-mmc3.xlsx-iPS-MSC Vs MSC-Unnamed 1 MSC
Species: Homo sapiens
Database: Enrichr library Rummagene transcription factors
Study: PMC4266008
Set type: gene sets mined from supplementary tables of open-access papers
Resource: https://rummagene.com/

Genes (194):
KRT8, CRHBP, NEDD4L, INPP5F, MDFI, SNRPD3, ISYNA1, HMGA2, DENND5B, LRRFIP1, ST6GAL2, MYH10, LAPTM4B, GLCE, BCHE, TEAD2, MEIS2, FABP5P3, CDK17, MAMDC2, PGAP1, HNRNPA1L2, QPRT, EIF4G2, FLI1,
SHC3, PPP4R2, WDR77, SNCA, ATP5MJ, MPP4, PKP2, ZNF880, NRK, ATRNL1, OCIAD2, PIK3C2B, CIAO2A, INA, HNRNPA1L3, OTUD3, LMAN2L, NDUFAF1, CANX, DPY30, RO60, GDI2, BEX1, FAM177A1, FRZB,
DPPA4, SLC6A16, IGF2BP1, STK33, FBN2, EMB, SET, SLC16A14, APBA2, CYCS, USPL1, COX6C, COX7B, GABRA3, HNRNPC, PTPRF, CLMN, NXPE3, PLCXD1, SEC61G, SNURF, MTF2, DKK2, NDUFA1, CLSTN2,
FGD6, SCG2, MLLT11, CHRNA5, SEMA3A, PDE7A, MAGT1, SFPQ, SETSIP, GALNT7, PKIB, CNIH2, LSM14B, ARHGAP42, FZD2, HMGB3, SEMA3D, SORL1, ACTG2, COL4A5, FOSB, PDLIM3, TET1, PEAR1, ZNF146,
CYTL1, MCTP1, TTYH2, BEX4, VBP1, HNRNPCL2, PCDHB9, PEG10, SRSF9, HNRNPA1, SACS, WLS, COX7A2, FSD1, RAC3, ITM2C, CYRIB, ECHDC1, LBR, FAM171A2, CDH10, CDH6, CLDN1, SMNDC1, HNRNPCL1,
HINT1, SOX11, BCL11A, CHCHD7, TSPAN14, HNRNPM, PLEKHF2, HNRNPCL4, PCDHB10, RTCB, B3GNT5, CCNC, NPM1, TIPARP, PAX3, ADAM19, DIPK1B, DCC, PCDHA3, RHOJ, SNRPF, DNAJB14, CBX3, SERTAD4, ZNF670,
KHDRBS1, SNRNP200, KLHL4, F2RL2, SAAL1, TCEAL9, SNRPN, CRMP1, ADGRG6, B4GALNT4, TARDBP, ELMOD2, BEX2, TRIM59, LRRC17, SPATS2, FABP5, CFDP1, SYT14, RPS13, EPHB2, TOP2B, RPL24, SLC6A15, PLP1,
KDM1A, MED10, COX7A2P2, SYT1, ILF2, MCAM, GLI2, CCDC138, TSPAN6, PPIA, POGLUT2, CCDC112, IGF2BP3, PRPSAP2, SLC25A24, LAMP3, ANP32E, CHML, LAMB1
